Relations of Homo sapiens GREM1 in MSigDB transcription factor motif sets, through Pathway Commons

GREM1 has its expression controlled by ATP12A; EBF2; EN1; ESR1; ESRRA; FOXF2; GATA1; GATA2; GFI1; HOXA4; MEIS1; NR1H3; REL; RELA; RXRB; SPZ1; SREBF1; STAT1; STAT4; STAT6; TEAD1; TFCP2; VDR.